# achondroplasia

Organism: Homo sapiens
Source: DISEASES (Jensen lab), knowledge channel; confidence from 1 to 5

An osteochondrodysplasia that is characterized by short stature caused by rhizomelic shortening of the limbs, characteristic facies with frontal bossing and midface hypoplasia, exaggerated lumbar lordosis, limitation of elbow extension, genu varum, and trident hand and that has material basis in heterozygous mutation in the fibroblast growth factor receptor-3 gene (FGFR3) on chromosome 4p16.3. Achondroplasia results in dwarfism due to the abnormal ossification of cartilage in the long bone.

Genes annotated directly (1):
- FGFR3 (fibroblast growth factor receptor 3): confidence 5, MedlinePlus

Further genes annotated to more specific terms (2):
- COL2A1 (collagen type II alpha 1 chain)
- COMP (cartilage oligomeric matrix protein)

Identifier: DOID:4480
Synonyms: ACH; achondroplasias; achondroplastic physique; chondrodystrophia; osteosclerosis congenita; skeleton-skin-brain syndrome
Parent terms: is a osteochondrodysplasia; is a Dwarfism
Child terms with annotated genes: pseudoachondroplasia (1); SADDAN (1); thanatophoric dysplasia (2)
